Gene set: Cleft palate lateral synechia syndrome
Species: Homo sapiens
Database: Enrichr library Rare Diseases AutoRIF ARCHS4 Predictions
Set type: genes associated with a disease
Resource: https://amp.pharm.mssm.edu/geneshot/

Genes (200):
A2ML1, ABCA12, AC007016.3, ADGRF4, AHNAK2, ALOX12B, ALOXE3, ALS2CL, AMOTL1, ANXA8, ANXA8L1, AQP3, ARHGEF5, ASPRV1, BNC1, C1orf116, C22orf23, CALML3, CALML5, CAPNS2, CASP14, CBLC, CDH1, CDH3, CDSN,
CERS3, CLCA2, CLDN1, CLTB, CNOT12, COL17A1, CRYBG2, CSTA, CTC-518B2.8, CTNNA1, CTNND1, CWH43, DDR1, DMKN, DSC1, DSC2, DSC3, DSG1, DSG3, DSP, DUOX1, DUOXA1, DUSP7, EPHA2, EPS8L1,
ESRP1, EVPL, FAT2, FERMT1, FGFBP1, FLG, FLG2, FOXE1, FOXN1, GAPDHP15, GAPDHP28, GAPDHP36, GAPDHP40, GAPDHP52, GAPDHP59, GAPDHP75, GIPC1, GJB2, GJB3, GJB4, GJB5, GJB6, GPR87, GRPEL2P2, HAS3,
HR, IFFO2, IGFL3, IL20RB, IL36G, IL36RN, IRF6, ITGA6, ITGB4, ITGB6, ITPKC, IVL, JUP, KCTD11, KLF5, KLK10, KLK5, KLK7, KPLCE, KPRP, KRT1, KRT10, KRT14, KRT15, KRT16,
KRT17, KRT5, KRT6A, KRT6B, KRT6C, KRT75, KRTDAP, LAD1, LAMA3, LAMB3, LAMC2, LCE1A, LCE1C, LCE1F, LCE2B, LCE2C, LCE2D, LCE3D, LCE6A, LGALS3, LGALS7, LGALS7B, LORICRIN, LY6D, LY6G6C,
LYPD3, MAP3K6, MICALL1, MMP10, MYO1B, NCCRP1, NDRG1, NECTIN1, NHSL3, NIBAN2, PANX1, PERP, PGLYRP3, PGLYRP4, PI3, PKP1, PKP3, PLA2G2F, PLA2G4F, PLCH2, PNLIPRP3, PPL, PPP1R13L, PTHLH, RAB25,
RAB7A, RARG, RHCG, RIPK4, RP1-20N18.10, RP11-347H15.2, S100A14, S100A16, S100A6, S100A7, SACK1B, SACK1C, SACK1G, SACK1H, SBSN, SCEL, SDC1, SEMA3F, SERINC2, SERPINB12, SERPINB13, SERPINB5, SFN, SLC26A7, SLURP1,
SNX33, SPINK5, SPINT1, SPRR1A, SPRR1B, SPRR2A, SPRR2B, SPRR2D, SPRR2E, SPRR2G, STX6, TACSTD2, TAS2R63P, TGM1, TMBIM1, TMED10P1, TMED10P2, TMPRSS11D, TNS4, TP63, TRIM29, TSHR, WFDC5, ZDHHC5, ZNF750
